WB 4101
Homo sapiens, Probes & Drugs

Targets (18):
- KMT2A (lysine methyltransferase 2A): biochemical pActivity 4.8
- ADRA1D (adrenoceptor alpha 1D): biochemical pActivity 8.9
- ADRA1A (adrenoceptor alpha 1A): antagonist; biochemical pActivity 9.4; cellular pActivity 9.37
- HTR2C (5-hydroxytryptamine receptor 2C): biochemical pActivity 6.0
- ADRA1B (adrenoceptor alpha 1B): antagonist; biochemical pActivity 8.2; cellular pActivity 9.21
- ALDH1A1 (aldehyde dehydrogenase 1 family member A1): biochemical pActivity 4.4
- CYP3A4 (cytochrome P450 family 3 subfamily A member 4): biochemical pActivity 5.5
- LMNA (lamin A/C): biochemical pActivity 5.25
- ADRA2C (adrenoceptor alpha 2C): biochemical pActivity 7.72
- PMP22 (peripheral myelin protein 22): biochemical pActivity 4.02
- ADRA2B (adrenoceptor alpha 2B): biochemical pActivity 7.72
- ADRA2A (adrenoceptor alpha 2A): biochemical pActivity 7.72
- DRD2 (dopamine receptor D2): biochemical pActivity 6.91
- DRD3 (dopamine receptor D3): cellular pActivity 6.97
- HTR2A (5-hydroxytryptamine receptor 2A): biochemical pActivity 6.0
- HTR1A (5-hydroxytryptamine receptor 1A): biochemical pActivity 8.68; cellular pActivity 8.68
- MEN1 (menin 1): biochemical pActivity 4.8
- HTR2B (5-hydroxytryptamine receptor 2B): biochemical pActivity 6.0
